solute:inorganic anion antiporter activity
Xenopus tropicalis, Gene Ontology annotations

Enables the transfer of a solute or solutes from one side of a membrane to the other according to the reaction: inorganic anion(out) + solute(in) = inorganic anion (in) + solute(out).

Identifier: GO:0005452
Synonyms: inorganic anion exchanger activity
Parent terms: is a antiporter activity
Child terms with annotated genes: organophosphate:phosphate antiporter activity (4); chloride:proton antiporter activity (2); chloride:bicarbonate antiporter activity (12)
Aspect: molecular function
Evidence codes: IEA electronic annotation; ISS sequence or structural similarity

Genes annotated directly (1):
- slc25a30 (solute carrier family 25 member 30): enables, ISS

Genes annotated directly: enables, IEA (10):
- slc4a1 (solute carrier family 4 member 1 (Diego blood group))
- slc4a10 (solute carrier family 4, sodium bicarbonate transporter, member 10)
- slc4a11 (solute carrier family 4 member 11)
- slc4a2 (solute carrier family 4 (anion exchanger), member 2)
- slc4a3 (solute carrier family 4 (anion exchanger), member 3)
- slc4a4 (solute carrier family 4 member 4)
- slc4a5 (solute carrier family 4 member 5)
- slc4a7 (solute carrier family 4, sodium bicarbonate cotransporter, member 7)
- slc4a8 (solute carrier family 4, sodium bicarbonate cotransporter, member 8)
- slc4a9 (solute carrier family 4 member 9)

Further genes annotated to more specific terms (17):
- clcn3 (chloride channel, voltage-sensitive 3)
- clcn7 (chloride channel, voltage-sensitive 7)
- LOC105947015 (solute carrier family 26 member 6-like)
- slc25a24 (solute carrier family 25 member 24)
- slc26a1 (solute carrier family 26 (anion exchanger), member 1)
- slc26a2 (solute carrier family 26 member 2)
- slc26a2.2 (solute carrier family 26 (sulfate transporter), member 2, gene 2)
- slc26a3 (solute carrier family 26, member 3, gene 1)
- slc26a3.2 (solute carrier family 26 member 3)
- slc26a4.3 (solute carrier family 26 member 4 gene 3)
- slc26a4l (solute carrier family 26 member 4 like)
- slc26a5 (solute carrier family 26 member 5)
- slc26a6 (solute carrier family 26 member 6)
- slc26a7 (solute carrier family 26 (anion exchanger), member 7)
- slc37a1 (solute carrier family 37 member 1)
- slc37a2 (solute carrier family 37 (glucose-6-phosphate transporter), member 2)
- slc37a4 (solute carrier family 37 member 4)
